# progressive muscular atrophy

Organism: Homo sapiens
Source: Harmonizome dataset DISEASES Text-mining Gene-Disease Association Evidence Scores
Set type: disease
Association: gene-disease associations from automated text-mining of biomedical literature
Measurement: association by text-mining

Genes (49):
LMNB1 C9orf72 TARDBP HEXA CHMP2B SMN2 NEU1 SMN1 DPP6 TMEM106B PRX PQBP1 FUS PVR RING1 CKMT1A CKMT2 CKMT1B FADS1 MAP1B NAIP TRPV4 CKB AR CA3
PITX1 CST7 PNMA2 CKM FBXO32 PLEK SOD2 FBL ANG VCP PABPN1 MUSK FBLL1 CD63 MYH6 GLUL MYOG NFE2L2 LCAT ACHE MYOD1 FLNA AIRE MMD
